Organism: Bos taurus
Source: Gene Ontology annotations
Aspect: molecular function
Evidence codes: IBA biological aspect of ancestor; IEA electronic annotation; ISS sequence or structural similarity

Genes annotated directly (5):
- ENPEP (glutamyl aminopeptidase): enables, IBA; IEA; ISS
- METAP1 (methionyl aminopeptidase 1): enables, IEA; IBA
- RNPEP (arginyl aminopeptidase): enables, IBA; IEA
- RNPEPL1 (arginyl aminopeptidase like 1): enables, IBA; IEA
- XPNPEP1 (X-prolyl aminopeptidase 1): enables, IEA; ISS

Genes annotated directly: enables, IEA (9):
- METAP1D (methionyl aminopeptidase type 1D, mitochondrial)
- MMP16 (matrix metallopeptidase 16)
- MMP14 (matrix metallopeptidase 14)
- LAP3 (leucine aminopeptidase 3)
- XPNPEP3 (X-prolyl aminopeptidase 3)
- PEPD (peptidase D)
- XPNPEP2 (X-prolyl aminopeptidase 2)
- METAP2 (methionyl aminopeptidase 2)
- AOPEP (aminopeptidase O (putative))

Genes annotated directly: enables, IBA (7):
- ERAP1 (endoplasmic reticulum aminopeptidase 1)
- LVRN (laeverin)
- ERAP2 (endoplasmic reticulum aminopeptidase 2)
- DNPEP (aspartyl aminopeptidase)
- ANPEP (alanyl aminopeptidase, membrane)
- TRHDE (thyrotropin releasing hormone degrading enzyme)
- NPEPPS (aminopeptidase puromycin sensitive)

GO term: metalloaminopeptidase activity
Catalysis of the hydrolysis of a single N-terminal amino acid residue from a polypeptide chain by a mechanism in which water acts as a nucleophile, one or two metal ions hold the water molecule in place, and charged amino acid side chains are ligands for the metal ions.
Identifier: GO:0070006
Parent terms: is a aminopeptidase activity; is a metalloexopeptidase activity
